# DNA N6-methyladenine demethylase activity

Organism: Sus scrofa
Source: Gene Ontology annotations
Aspect: molecular function
Evidence codes: IEA electronic annotation

Catalysis of the reaction: 2-oxoglutarate + an N6-methyl-2'-deoxyadenosine in DNA + O2 = a 2'-deoxyadenosine in DNA + CO2 + formaldehyde + succinate.

Genes annotated directly (1):
- ALKBH1 (alkB homolog 1, histone H2A dioxygenase): enables, IEA

Identifier: GO:0141131
Synonyms: DNA N(6)-methyladenine demethylase activity
Parent terms: is a 2-oxoglutarate-dependent dioxygenase activity; is a DNA demethylase activity
